GO term: unsaturated fatty acid biosynthetic process
Species: Candida albicans SC5314
Database: Gene Ontology annotations
Description: The chemical reactions and pathways resulting in the formation of an unsaturated fatty acid, any fatty acid containing one or more double bonds between carbon atoms.
Identifier: GO:0006636
Synonyms: unsaturated fatty acid anabolism; unsaturated fatty acid biosynthesis; unsaturated fatty acid formation; unsaturated fatty acid synthesis
Parent terms: is a fatty acid biosynthetic process; is a unsaturated fatty acid metabolic process
Child terms with annotated genes: prostanoid biosynthetic process (2)
Aspect: biological process
Evidence codes: IBA biological aspect of ancestor; IMP mutant phenotype; ISS sequence or structural similarity

Genes annotated directly (4):
- FAD2 (Fad2p): acts upstream of or within, IMP PMID:16622072 | involved in, IBA
- FAD3 (Fad3p): acts upstream of or within, IMP PMID:16622072 | involved in, IBA
- OLE1 (stearoyl-CoA 9-desaturase): acts upstream of or within, IMP PMID:15184585 | involved in, IBA
- OLE2 (Ole2p): acts upstream of or within, ISS PMID:15184585 | involved in, IBA

Further genes annotated to more specific terms (1):
FET3
